Organism: Xenopus tropicalis
Source: Gene Ontology annotations
Aspect: molecular function
Evidence codes: IBA biological aspect of ancestor; IEA electronic annotation

Genes annotated directly (1):
- uros: enables, IEA; IBA

GO term: uroporphyrinogen-III synthase activity
Catalysis of the reaction: hydroxymethylbilane = H2O + uroporphyrinogen III.
Identifier: GO:0004852
Parent terms: is a hydro-lyase activity
